Organism: Drosophila melanogaster
Source: Gene Ontology annotations
Aspect: biological process
Evidence codes: IBA biological aspect of ancestor

Genes annotated directly (1):
- Ca-alpha1T (Ca[2+]-channel protein alpha[[1]] subunit T): involved in, IBA

Further genes annotated to more specific terms (5):
Ca-alpha1D cac iav KaiR1D nan

GO term: calcium ion import
The directed movement of calcium ions into a cell or organelle.
Identifier: GO:0070509
Synonyms: calcium ion uptake
Parent terms: is a calcium ion transport
Child terms with annotated genes: calcium ion import across plasma membrane (5)
